Organism: Homo sapiens
Source: Enrichr library ARCHS4 Kinases Coexp
Set type: genes whose expression correlates most with the named gene across public RNA-seq samples
Resource: http://amp.pharm.mssm.edu/archs4

Genes (299):
MYOM1, SRPK3, MRAS, ACADVL, ATN1, ALPK3, ACTN2, SCAF1, SNRNP70, SLC2A4RG, POPDC2, KLHL40, NCKAP5L, RPL7P3, TMOD4, ITGA7, KLHL41, ADPRHL1, SYNM, CUEDC1, MYOM2, SMTN, NEXN, SH3PXD2A, RAB11FIP3,
TNNT2, HSPB6, MYBPH, AMPD1, ANKRD1, BIN1, NDST1, HRC, RABL6, ART1, KANK2, SH3GLB2, SYPL2, USP13, SYNPO2L, NRAP, ENO3, DAB2IP, MYL2, TMEM259, EEF1A2, NFE2L1, ZNF106, NT5C1A, SRL,
PEBP4, ANKRD23, ZNF865, LMOD2, COQ8A, PRKAG3, MYH2, MPRIP, LRRC20, DVL1, TMEM38A, ZCCHC24, COX6A2, TNNC2, PROB1, MYBPC2, FHL1, TAOK2, MYBPC1, PPP1R3C, FLNC, SMCO1, LTBP3, DUSP13B, ACO2,
STBD1, MEGF8, MXRA8, NMRK2, NCOR2, OBSL1, SPEG, MAPK8IP3, LAMB2, INPPL1, SH2B1, TRIM54, SLC41A1, MACROD1, PGM1, PKD1P6, MAN2C1, SAMD4A, SETD7, DNASE1L1, CORO6, SGCG, CSRP3, SYNPO, TRDN,
BCAR1, ANKRD52, LZTS2, ZNF358, RP11-1212A22.1, PFKM, SEMA6C, ZC3H7B, DVL3, CACNB1, TTN, SCN4A, MYL1, SLN, XIRP1, OGDH, CASQ2, CAPN3, ANKRD2, FHL3, CAP2, SGCA, ARHGEF17, AKT1S1, RP11-766F14.2,
LDB3, RAPSN, MB, TNNC1, EHBP1L1, FXYD1, ANAPC2, RP11-958N24.1, TACC2, CIC, PHLDB1, MYO18B, SMARCD3, ATP2A1, SCN5A, FBXO40, NEURL4, DAPK3, DAG1, DES, TCEA3, CACNA1S, FBP2, CNOT12, FASTK,
NFIC, SBF1, TXLNB, ACTA1, PLN, DHRS7C, OBSCN, SLC25A4, TMEM52, LBX1, CLIC5, CKMT2, SNTA1, SH3BGR, MYLK2, PACSIN3, MYOT, KIF1C, MYL9, ATP2A2, BTBD2, AC013461.1, PPDPFL, CHRNG, SMOC2,
ZDHHC8, MFN2, NFIX, PACS2, PKD1, ASB5, FYCO1, ADSS1, FABP3, GPC1, MAP4, CYB5R1, KLHL38, HSPB2-C11orf52, PPP1R12C, SMTNL2, TNNI1, AKT2, MYPN, SCRIB, MYL3, MTSS2, LAMA2, CACNG1, TLE5,
MYF6, PDLIM7, PDLIM3, PPP1R3A, RYR1, RTN2, C10orf71, TOM1L2, TNNT3, JPH2, TSC2, ZNF512B, HSPB8, KMT2B, LENG8, COL16A1, PLPP7, MYOM3, CASQ1, CAND2, ARFGAP1, UNC45B, CKM, LRRC14B, TSPAN9,
RPL3L, KIF13A, PGAM2, SVIL, MYOZ2, CH17-472G23.4, GYS1, CAV3, ZBTB47, ACAP3, DYRK1B, PRKACA, DCAF6, SMYD1, MAST2, XIRP2, LRRC39, MTA1, MYADML2, MAPK12, TNS2, CA3, STYXL2, HSPB7, TNNT1,
TCAP, VGLL2, MYO18A, COX7A1, DUSP29, KCNJ12, PRR12, PLXNA1, LTBP4, STAC3, SMPX, GPD1L, PKD1P1, TNNI2, CMYA5, SMTNL1, ASB10, ULK1, SGCD, PTOV1, MAP7D1, RHBDF1, APOBEC2, STK25, PERM1,
HJV, HHATL, PYGM, ASB2, S100A1, PDE4DIP, RBM24, MYH7, FKBP10, SYNPO2, PTP4A3, SHISA4, UCP3, MYO1C, JPH1, MYOZ1, PPP2R3B, FITM1, CPT1B, TRIM63, CTIF, KLHL31, MYL11, MRC2

Gene list: DMPK human kinase ARCHS4 coexpression
